eumycotic mycetoma
Xenopus laevis, Alliance of Genome Resources disease annotations

A dermatomycosis that effects skin and subcutaneous tissue located in foot, located in trunk, located in buttocks, located in eyelids, located in lacrimal glands, located in paranasal sinuses, located in mandible, located in scalp, located in neck, located in perineum, or located in testes and has symptom sinus discharge and results in formation of nodules.

Identifier: DOID:13078
Synonyms: actinomycetoma; actinomycetomas; eumycetoma; Eumycetomas; Madura Foot; maduromycosis
Parent terms: is a subcutaneous mycosis; is a dermatomycosis; is a nocardiosis; is a Bacterial Skin Diseases
Evidence codes: IEA electronic annotation

Associated genes (5):
- cxcl8a.L (C-X-C motif chemokine ligand 8a gene 1 L homeolog): implicated via orthology, IEA based on CXCL8 (Hsa)
- comt.L (catechol-O-methyltransferase L homeolog): implicated via orthology, IEA based on COMT (Hsa)
- comt.S (catechol-O-methyltransferase S homeolog): implicated via orthology, IEA based on COMT (Hsa)
- comt.2.S (catechol-O-methyltransferase gene 2 S homeolog): implicated via orthology, IEA based on COMT (Hsa)
- cxcl8a.S (C-X-C motif chemokine ligand 8a gene 1 S homeolog): implicated via orthology, IEA based on CXCL8 (Hsa)
